Factor: IRF4 (interferon regulatory factor 4) (part 3 of 7)
Species: Homo sapiens
Database: GTRD 20.06
Method: at least one ChIP-seq meta-cluster of the factor in the promoter, -1000 to +100 bp from the transcription start site

Bound genes, continued:
ENSG00000228393, ENSG00000228404, ENSG00000228432, ENSG00000228485, ENSG00000228506, ENSG00000228512, ENSG00000228525, ENSG00000228601, ENSG00000228616, ENSG00000228624, ENSG00000228639, ENSG00000228667, ENSG00000228737, ENSG00000228782, ENSG00000228791, ENSG00000228801, ENSG00000228816, ENSG00000228839, ENSG00000228848, ENSG00000228903, ENSG00000228917, ENSG00000228933, ENSG00000228938, ENSG00000228953, ENSG00000228956,
ENSG00000228976, ENSG00000229016, ENSG00000229048, ENSG00000229068, ENSG00000229097, ENSG00000229182, ENSG00000229201, ENSG00000229204, ENSG00000229228, ENSG00000229273, ENSG00000229289, ENSG00000229291, ENSG00000229325, ENSG00000229386, ENSG00000229388, ENSG00000229421, ENSG00000229486, ENSG00000229498, ENSG00000229539, ENSG00000229582, ENSG00000229642, ENSG00000229666, ENSG00000229715, ENSG00000229723, ENSG00000229766,
ENSG00000229862, ENSG00000229922, ENSG00000229931, ENSG00000229947, ENSG00000229970, ENSG00000229982, ENSG00000229989, ENSG00000230003, ENSG00000230021, ENSG00000230024, ENSG00000230084, ENSG00000230091, ENSG00000230101, ENSG00000230104, ENSG00000230124, ENSG00000230138, ENSG00000230140, ENSG00000230155, ENSG00000230157, ENSG00000230185, ENSG00000230212, ENSG00000230216, ENSG00000230284, ENSG00000230310, ENSG00000230313,
ENSG00000230322, ENSG00000230337, ENSG00000230385, ENSG00000230400, ENSG00000230428, ENSG00000230438, ENSG00000230515, ENSG00000230521, ENSG00000230530, ENSG00000230555, ENSG00000230570, ENSG00000230607, ENSG00000230612, ENSG00000230641, ENSG00000230658, ENSG00000230695, ENSG00000230731, ENSG00000230832, ENSG00000230866, ENSG00000230910, ENSG00000230918, ENSG00000230955, ENSG00000230980, ENSG00000230990, ENSG00000230992,
ENSG00000231102, ENSG00000231154, ENSG00000231160, ENSG00000231169, ENSG00000231170, ENSG00000231188, ENSG00000231207, ENSG00000231210, ENSG00000231265, ENSG00000231294, ENSG00000231300, ENSG00000231304, ENSG00000231331, ENSG00000231392, ENSG00000231397, ENSG00000231424, ENSG00000231441, ENSG00000231471, ENSG00000231503, ENSG00000231533, ENSG00000231544, ENSG00000231547, ENSG00000231550, ENSG00000231566, ENSG00000231703,
ENSG00000231711, ENSG00000231728, ENSG00000231758, ENSG00000231770, ENSG00000231793, ENSG00000231802, ENSG00000231856, ENSG00000231881, ENSG00000231909, ENSG00000231916, ENSG00000231976, ENSG00000231978, ENSG00000231991, ENSG00000232022, ENSG00000232063, ENSG00000232065, ENSG00000232090, ENSG00000232098, ENSG00000232104, ENSG00000232118, ENSG00000232162, ENSG00000232202, ENSG00000232298, ENSG00000232406, ENSG00000232412,
ENSG00000232445, ENSG00000232480, ENSG00000232486, ENSG00000232504, ENSG00000232608, ENSG00000232634, ENSG00000232815, ENSG00000232874, ENSG00000232909, ENSG00000232912, ENSG00000232950, ENSG00000232963, ENSG00000233008, ENSG00000233058, ENSG00000233081, ENSG00000233098, ENSG00000233108, ENSG00000233117, ENSG00000233170, ENSG00000233203, ENSG00000233225, ENSG00000233246, ENSG00000233259, ENSG00000233357, ENSG00000233387,
ENSG00000233396, ENSG00000233456, ENSG00000233483, ENSG00000233492, ENSG00000233509, ENSG00000233529, ENSG00000233531, ENSG00000233537, ENSG00000233626, ENSG00000233639, ENSG00000233644, ENSG00000233672, ENSG00000233673, ENSG00000233720, ENSG00000233723, ENSG00000233730, ENSG00000233766, ENSG00000233792, ENSG00000233797, ENSG00000233806, ENSG00000233825, ENSG00000233836, ENSG00000233860, ENSG00000233871, ENSG00000233902,
ENSG00000233937, ENSG00000233975, ENSG00000233990, ENSG00000234016, ENSG00000234036, ENSG00000234062, ENSG00000234076, ENSG00000234104, ENSG00000234142, ENSG00000234174, ENSG00000234192, ENSG00000234233, ENSG00000234279, ENSG00000234283, ENSG00000234336, ENSG00000234350, ENSG00000234494, ENSG00000234509, ENSG00000234535, ENSG00000234571, ENSG00000234663, ENSG00000234680, ENSG00000234685, ENSG00000234688, ENSG00000234695,
ENSG00000234699, ENSG00000234713, ENSG00000234775, ENSG00000234816, ENSG00000234832, ENSG00000234999, ENSG00000235013, ENSG00000235021, ENSG00000235035, ENSG00000235042, ENSG00000235058, ENSG00000235072, ENSG00000235088, ENSG00000235151, ENSG00000235159, ENSG00000235181, ENSG00000235189, ENSG00000235214, ENSG00000235237, ENSG00000235339, ENSG00000235354, ENSG00000235371, ENSG00000235386, ENSG00000235513, ENSG00000235665,
ENSG00000235790, ENSG00000235813, ENSG00000235901, ENSG00000235910, ENSG00000235924, ENSG00000235944, ENSG00000235988, ENSG00000236008, ENSG00000236021, ENSG00000236153, ENSG00000236200, ENSG00000236255, ENSG00000236269, ENSG00000236307, ENSG00000236318, ENSG00000236352, ENSG00000236355, ENSG00000236405, ENSG00000236420, ENSG00000236514, ENSG00000236519, ENSG00000236591, ENSG00000236617, ENSG00000236643, ENSG00000236677,
ENSG00000236698, ENSG00000236731, ENSG00000236811, ENSG00000236816, ENSG00000236894, ENSG00000236930, ENSG00000237004, ENSG00000237021, ENSG00000237025, ENSG00000237054, ENSG00000237092, ENSG00000237126, ENSG00000237158, ENSG00000237193, ENSG00000237276, ENSG00000237298, ENSG00000237329, ENSG00000237352, ENSG00000237358, ENSG00000237380, ENSG00000237436, ENSG00000237438, ENSG00000237453, ENSG00000237499, ENSG00000237530,
ENSG00000237552, ENSG00000237557, ENSG00000237666, ENSG00000237753, ENSG00000237797, ENSG00000237854, ENSG00000237879, ENSG00000237945, ENSG00000237980, ENSG00000238018, ENSG00000238021, ENSG00000238042, ENSG00000238045, ENSG00000238048, ENSG00000238058, ENSG00000238063, ENSG00000238123, ENSG00000238132, ENSG00000238141, ENSG00000238143, ENSG00000238164, ENSG00000238166, ENSG00000238221, ENSG00000238279, ENSG00000238287,
ENSG00000238290, ENSG00000238344, ENSG00000239445, ENSG00000239523, ENSG00000239793, ENSG00000239828, ENSG00000239899, ENSG00000239911, ENSG00000239944, ENSG00000239969, ENSG00000239985, ENSG00000240050, ENSG00000240063, ENSG00000240163, ENSG00000240180, ENSG00000240429, ENSG00000240524, ENSG00000240535, ENSG00000240666, ENSG00000240759, ENSG00000240790, ENSG00000240875, ENSG00000241146, ENSG00000241228, ENSG00000241383,
ENSG00000241641, ENSG00000241985, ENSG00000241990, ENSG00000242073, ENSG00000242147, ENSG00000242154, ENSG00000242162, ENSG00000242163, ENSG00000242242, ENSG00000242244, ENSG00000242337, ENSG00000242365, ENSG00000242444, ENSG00000242602, ENSG00000242735, ENSG00000242759, ENSG00000242797, ENSG00000243024, ENSG00000243300, ENSG00000243479, ENSG00000243491, ENSG00000243494, ENSG00000243495, ENSG00000243501, ENSG00000243766,
ENSG00000243993, ENSG00000244036, ENSG00000244086, ENSG00000244153, ENSG00000244239, ENSG00000244265, ENSG00000244479, ENSG00000244490, ENSG00000244513, ENSG00000244560, ENSG00000244573, ENSG00000244619, ENSG00000244627, ENSG00000244668, ENSG00000244676, ENSG00000244717, ENSG00000244879, ENSG00000245059, ENSG00000245112, ENSG00000245261, ENSG00000245281, ENSG00000245322, ENSG00000245330, ENSG00000245526, ENSG00000245552,
ENSG00000245694, ENSG00000245750, ENSG00000245768, ENSG00000245904, ENSG00000245910, ENSG00000245958, ENSG00000246095, ENSG00000246250, ENSG00000246263, ENSG00000246323, ENSG00000246334, ENSG00000246560, ENSG00000246596, ENSG00000246627, ENSG00000246877, ENSG00000246889, ENSG00000246898, ENSG00000247199, ENSG00000247324, ENSG00000247699, ENSG00000247735, ENSG00000248092, ENSG00000248101, ENSG00000248121, ENSG00000248161,
ENSG00000248162, ENSG00000248235, ENSG00000248249, ENSG00000248278, ENSG00000248305, ENSG00000248347, ENSG00000248503, ENSG00000248537, ENSG00000248539, ENSG00000248571, ENSG00000248587, ENSG00000248668, ENSG00000248692, ENSG00000248693, ENSG00000248727, ENSG00000248807, ENSG00000248821, ENSG00000248884, ENSG00000248925, ENSG00000248926, ENSG00000248993, ENSG00000248996, ENSG00000249049, ENSG00000249069, ENSG00000249085,
ENSG00000249096, ENSG00000249098, ENSG00000249141, ENSG00000249175, ENSG00000249189, ENSG00000249209, ENSG00000249216, ENSG00000249240, ENSG00000249249, ENSG00000249334, ENSG00000249359, ENSG00000249372, ENSG00000249494, ENSG00000249572, ENSG00000249650, ENSG00000249673, ENSG00000249679, ENSG00000249738, ENSG00000249743, ENSG00000249755, ENSG00000249773, ENSG00000249786, ENSG00000249806, ENSG00000249819, ENSG00000249846,
ENSG00000249881, ENSG00000249888, ENSG00000249898, ENSG00000249996, ENSG00000250027, ENSG00000250049, ENSG00000250061, ENSG00000250074, ENSG00000250159, ENSG00000250195, ENSG00000250222, ENSG00000250244, ENSG00000250256, ENSG00000250264, ENSG00000250299, ENSG00000250309, ENSG00000250330, ENSG00000250344, ENSG00000250488, ENSG00000250508, ENSG00000250522, ENSG00000250523, ENSG00000250529, ENSG00000250562, ENSG00000250600,
ENSG00000250611, ENSG00000250622, ENSG00000250634, ENSG00000250644, ENSG00000250654, ENSG00000250666, ENSG00000250705, ENSG00000250727, ENSG00000250731, ENSG00000250762, ENSG00000250767, ENSG00000250770, ENSG00000250900, ENSG00000250910, ENSG00000250938, ENSG00000251003, ENSG00000251011, ENSG00000251015, ENSG00000251079, ENSG00000251131, ENSG00000251151, ENSG00000251161, ENSG00000251187, ENSG00000251195, ENSG00000251209,
ENSG00000251279, ENSG00000251298, ENSG00000251301, ENSG00000251317, ENSG00000251396, ENSG00000251438, ENSG00000251445, ENSG00000251516, ENSG00000251535, ENSG00000251550, ENSG00000251569, ENSG00000251604, ENSG00000251648, ENSG00000251661, ENSG00000251675, ENSG00000251744, ENSG00000252139, ENSG00000252211, ENSG00000252284, ENSG00000252410, ENSG00000252438, ENSG00000252719, ENSG00000252804, ENSG00000252839, ENSG00000253133,
ENSG00000253172, ENSG00000253234, ENSG00000253237, ENSG00000253257, ENSG00000253269, ENSG00000253320, ENSG00000253364, ENSG00000253379, ENSG00000253395, ENSG00000253422, ENSG00000253445, ENSG00000253477, ENSG00000253528, ENSG00000253535, ENSG00000253549, ENSG00000253582, ENSG00000253603, ENSG00000253606, ENSG00000253618, ENSG00000253630, ENSG00000253631, ENSG00000253633, ENSG00000253653, ENSG00000253669, ENSG00000253677,
ENSG00000253695, ENSG00000253720, ENSG00000253771, ENSG00000253810, ENSG00000253817, ENSG00000253865, ENSG00000253882, ENSG00000253884, ENSG00000253887, ENSG00000253917, ENSG00000253924, ENSG00000253966, ENSG00000253981, ENSG00000254010, ENSG00000254027, ENSG00000254114, ENSG00000254120, ENSG00000254240, ENSG00000254271, ENSG00000254275, ENSG00000254286, ENSG00000254308, ENSG00000254333, ENSG00000254363, ENSG00000254427,
ENSG00000254450, ENSG00000254454, ENSG00000254455, ENSG00000254483, ENSG00000254536, ENSG00000254552, ENSG00000254607, ENSG00000254610, ENSG00000254621, ENSG00000254635, ENSG00000254638, ENSG00000254678, ENSG00000254692, ENSG00000254699, ENSG00000254732, ENSG00000254762, ENSG00000254779, ENSG00000254791, ENSG00000254842, ENSG00000254854, ENSG00000254860, ENSG00000254871, ENSG00000254887, ENSG00000254893, ENSG00000254929,
ENSG00000254979, ENSG00000255045, ENSG00000255054, ENSG00000255073, ENSG00000255093, ENSG00000255104, ENSG00000255121, ENSG00000255136, ENSG00000255139, ENSG00000255144, ENSG00000255145, ENSG00000255159, ENSG00000255163, ENSG00000255174, ENSG00000255198, ENSG00000255221, ENSG00000255234, ENSG00000255236, ENSG00000255254, ENSG00000255267, ENSG00000255286, ENSG00000255292, ENSG00000255299, ENSG00000255326, ENSG00000255339,
ENSG00000255427, ENSG00000255432, ENSG00000255439, ENSG00000255443, ENSG00000255507, ENSG00000255508, ENSG00000255513, ENSG00000255517, ENSG00000255533, ENSG00000255568, ENSG00000255641, ENSG00000255663, ENSG00000255723, ENSG00000255760, ENSG00000255790, ENSG00000255835, ENSG00000255864, ENSG00000255872, ENSG00000255921, ENSG00000255949, ENSG00000255958, ENSG00000255966, ENSG00000255968, ENSG00000255992, ENSG00000256028,
ENSG00000256030, ENSG00000256073, ENSG00000256100, ENSG00000256128, ENSG00000256164, ENSG00000256206, ENSG00000256248, ENSG00000256350, ENSG00000256377, ENSG00000256385, ENSG00000256407, ENSG00000256500, ENSG00000256514, ENSG00000256552, ENSG00000256566, ENSG00000256591, ENSG00000256594, ENSG00000256632, ENSG00000256640, ENSG00000256646, ENSG00000256725, ENSG00000256742, ENSG00000256825, ENSG00000256826, ENSG00000256837,
ENSG00000256843, ENSG00000256861, ENSG00000256948, ENSG00000256950, ENSG00000256966, ENSG00000257052, ENSG00000257065, ENSG00000257114, ENSG00000257129, ENSG00000257135, ENSG00000257155, ENSG00000257221, ENSG00000257228, ENSG00000257252, ENSG00000257275, ENSG00000257303, ENSG00000257327, ENSG00000257336, ENSG00000257341, ENSG00000257355, ENSG00000257379, ENSG00000257433, ENSG00000257488, ENSG00000257489, ENSG00000257497,
ENSG00000257582, ENSG00000257657, ENSG00000257718, ENSG00000257777, ENSG00000257800, ENSG00000257808, ENSG00000257818, ENSG00000257830, ENSG00000257839, ENSG00000257921, ENSG00000257924, ENSG00000257953, ENSG00000257989, ENSG00000258017, ENSG00000258048, ENSG00000258072, ENSG00000258082, ENSG00000258101, ENSG00000258168, ENSG00000258186, ENSG00000258230, ENSG00000258256, ENSG00000258285, ENSG00000258311, ENSG00000258325,
ENSG00000258373, ENSG00000258376, ENSG00000258384, ENSG00000258404, ENSG00000258446, ENSG00000258457, ENSG00000258465, ENSG00000258469, ENSG00000258529, ENSG00000258539, ENSG00000258560, ENSG00000258568, ENSG00000258570, ENSG00000258590, ENSG00000258591, ENSG00000258623, ENSG00000258633, ENSG00000258653, ENSG00000258655, ENSG00000258658, ENSG00000258665, ENSG00000258674, ENSG00000258677, ENSG00000258704, ENSG00000258754,
ENSG00000258777, ENSG00000258790, ENSG00000258826, ENSG00000258881, ENSG00000258892, ENSG00000258924, ENSG00000258941, ENSG00000258955, ENSG00000258957, ENSG00000258982, ENSG00000258989, ENSG00000258999, ENSG00000259003, ENSG00000259053, ENSG00000259054, ENSG00000259059, ENSG00000259060, ENSG00000259064, ENSG00000259066, ENSG00000259080, ENSG00000259084, ENSG00000259088, ENSG00000259115, ENSG00000259130, ENSG00000259132,
ENSG00000259164, ENSG00000259171, ENSG00000259228, ENSG00000259235, ENSG00000259251, ENSG00000259269, ENSG00000259279, ENSG00000259288, ENSG00000259316, ENSG00000259319, ENSG00000259337, ENSG00000259347, ENSG00000259348, ENSG00000259349, ENSG00000259354, ENSG00000259363, ENSG00000259372, ENSG00000259375, ENSG00000259404, ENSG00000259424, ENSG00000259459, ENSG00000259466, ENSG00000259467, ENSG00000259474, ENSG00000259500,
ENSG00000259513, ENSG00000259522, ENSG00000259564, ENSG00000259577, ENSG00000259589, ENSG00000259595, ENSG00000259602, ENSG00000259609, ENSG00000259630, ENSG00000259637, ENSG00000259641, ENSG00000259685, ENSG00000259687, ENSG00000259700, ENSG00000259709, ENSG00000259712, ENSG00000259753, ENSG00000259763, ENSG00000259784, ENSG00000259826, ENSG00000259827, ENSG00000259843, ENSG00000259863, ENSG00000259867, ENSG00000259943,
ENSG00000259953, ENSG00000259984, ENSG00000260000, ENSG00000260007, ENSG00000260031, ENSG00000260057, ENSG00000260093, ENSG00000260101, ENSG00000260103, ENSG00000260148, ENSG00000260152, ENSG00000260156, ENSG00000260170, ENSG00000260173, ENSG00000260209, ENSG00000260213, ENSG00000260219, ENSG00000260223, ENSG00000260233, ENSG00000260234, ENSG00000260249, ENSG00000260274, ENSG00000260281, ENSG00000260282, ENSG00000260285,
ENSG00000260302, ENSG00000260338, ENSG00000260342, ENSG00000260352, ENSG00000260404, ENSG00000260411, ENSG00000260430, ENSG00000260479, ENSG00000260493, ENSG00000260498, ENSG00000260519, ENSG00000260526, ENSG00000260537, ENSG00000260549, ENSG00000260565, ENSG00000260572, ENSG00000260584, ENSG00000260608, ENSG00000260624, ENSG00000260641, ENSG00000260669, ENSG00000260714, ENSG00000260729, ENSG00000260735, ENSG00000260742,
ENSG00000260774, ENSG00000260778, ENSG00000260806, ENSG00000260828, ENSG00000260846, ENSG00000260851, ENSG00000260861, ENSG00000260874, ENSG00000260905, ENSG00000260927, ENSG00000260990, ENSG00000260992, ENSG00000261002, ENSG00000261029, ENSG00000261054, ENSG00000261067, ENSG00000261071, ENSG00000261092, ENSG00000261147, ENSG00000261202, ENSG00000261215, ENSG00000261220, ENSG00000261242, ENSG00000261303, ENSG00000261348,
ENSG00000261349, ENSG00000261416, ENSG00000261420, ENSG00000261423, ENSG00000261431, ENSG00000261459, ENSG00000261471, ENSG00000261485, ENSG00000261514, ENSG00000261553, ENSG00000261575, ENSG00000261604, ENSG00000261717, ENSG00000261804, ENSG00000261832, ENSG00000261884, ENSG00000261886, ENSG00000262001, ENSG00000262099, ENSG00000262140, ENSG00000262147, ENSG00000262304, ENSG00000262352, ENSG00000262420, ENSG00000262481,
ENSG00000262583, ENSG00000262587, ENSG00000262633, ENSG00000262660, ENSG00000262691, ENSG00000262728, ENSG00000262810, ENSG00000262879, ENSG00000263020, ENSG00000263063, ENSG00000263212, ENSG00000263237, ENSG00000263293, ENSG00000263307, ENSG00000263370, ENSG00000263620, ENSG00000263627, ENSG00000263682, ENSG00000263709, ENSG00000263809, ENSG00000263862, ENSG00000263884, ENSG00000263917, ENSG00000263934, ENSG00000263963,
ENSG00000264031, ENSG00000264070, ENSG00000264138, ENSG00000264148, ENSG00000264187, ENSG00000264193, ENSG00000264289, ENSG00000264300, ENSG00000264431, ENSG00000264488, ENSG00000264538, ENSG00000264545, ENSG00000264575, ENSG00000264589, ENSG00000264668, ENSG00000264772, ENSG00000264845, ENSG00000264860, ENSG00000264920, ENSG00000264970, ENSG00000265008, ENSG00000265118, ENSG00000265257, ENSG00000265342, ENSG00000265401,
ENSG00000265428, ENSG00000265451, ENSG00000265469, ENSG00000265614, ENSG00000265690, ENSG00000265794, ENSG00000265818, ENSG00000265982, ENSG00000266036, ENSG00000266149, ENSG00000266202, ENSG00000266302, ENSG00000266473, ENSG00000266575, ENSG00000266604, ENSG00000266824, ENSG00000266844, ENSG00000266865, ENSG00000266904, ENSG00000266923, ENSG00000266929, ENSG00000266933, ENSG00000266950, ENSG00000266955, ENSG00000266969,
ENSG00000267001, ENSG00000267002, ENSG00000267022, ENSG00000267036, ENSG00000267059, ENSG00000267110, ENSG00000267120, ENSG00000267121, ENSG00000267129, ENSG00000267140, ENSG00000267144, ENSG00000267147, ENSG00000267168, ENSG00000267173, ENSG00000267174, ENSG00000267179, ENSG00000267191, ENSG00000267194, ENSG00000267228, ENSG00000267239, ENSG00000267261, ENSG00000267265, ENSG00000267268, ENSG00000267278, ENSG00000267280,
ENSG00000267282, ENSG00000267299, ENSG00000267312, ENSG00000267314, ENSG00000267318, ENSG00000267321, ENSG00000267322, ENSG00000267334, ENSG00000267335, ENSG00000267340, ENSG00000267360, ENSG00000267383, ENSG00000267395, ENSG00000267396, ENSG00000267416, ENSG00000267422, ENSG00000267426, ENSG00000267475, ENSG00000267477, ENSG00000267484, ENSG00000267519, ENSG00000267552, ENSG00000267582, ENSG00000267583, ENSG00000267591,
ENSG00000267598, ENSG00000267618, ENSG00000267653, ENSG00000267654, ENSG00000267676, ENSG00000267678, ENSG00000267699, ENSG00000267740, ENSG00000267750, ENSG00000267751, ENSG00000267760, ENSG00000267764, ENSG00000267797, ENSG00000267827, ENSG00000267852, ENSG00000267858, ENSG00000267986, ENSG00000268061, ENSG00000268107, ENSG00000268133, ENSG00000268163, ENSG00000268173, ENSG00000268186, ENSG00000268230, ENSG00000268266,
ENSG00000268267, ENSG00000268364, ENSG00000268400, ENSG00000268510, ENSG00000268533, ENSG00000268643, ENSG00000268742, ENSG00000268744, ENSG00000268750, ENSG00000268784, ENSG00000268790, ENSG00000268804, ENSG00000268858, ENSG00000268870, ENSG00000268889, ENSG00000269019, ENSG00000269026, ENSG00000269028, ENSG00000269038, ENSG00000269054, ENSG00000269107, ENSG00000269118, ENSG00000269139, ENSG00000269145, ENSG00000269181,
ENSG00000269188, ENSG00000269243, ENSG00000269303, ENSG00000269307, ENSG00000269388, ENSG00000269403, ENSG00000269473, ENSG00000269476, ENSG00000269514, ENSG00000269533, ENSG00000269546, ENSG00000269547, ENSG00000269588, ENSG00000269590, ENSG00000269646, ENSG00000269749, ENSG00000269755, ENSG00000269800, ENSG00000269859, ENSG00000269921, ENSG00000269945, ENSG00000269954, ENSG00000269961, ENSG00000270008, ENSG00000270024,
ENSG00000270069, ENSG00000270136, ENSG00000270149, ENSG00000270177, ENSG00000270269, ENSG00000270299, ENSG00000270316, ENSG00000270330, ENSG00000270332, ENSG00000270344, ENSG00000270419, ENSG00000270435, ENSG00000270440, ENSG00000270488, ENSG00000270552, ENSG00000270604, ENSG00000270607, ENSG00000270673, ENSG00000270753, ENSG00000270761, ENSG00000270775, ENSG00000270876, ENSG00000270889, ENSG00000270896, ENSG00000270902,
ENSG00000270917, ENSG00000270982, ENSG00000271002, ENSG00000271040, ENSG00000271086, ENSG00000271099, ENSG00000271109, ENSG00000271192, ENSG00000271200, ENSG00000271216, ENSG00000271278, ENSG00000271335, ENSG00000271361, ENSG00000271380, ENSG00000271418, ENSG00000271443, ENSG00000271484, ENSG00000271538, ENSG00000271576, ENSG00000271581, ENSG00000271680, ENSG00000271711, ENSG00000271714, ENSG00000271727, ENSG00000271741,
ENSG00000271779, ENSG00000271784, ENSG00000271849, ENSG00000271853, ENSG00000271855, ENSG00000271857, ENSG00000271888, ENSG00000271889, ENSG00000271918, ENSG00000271938, ENSG00000271949, ENSG00000271991, ENSG00000272057, ENSG00000272081, ENSG00000272086, ENSG00000272104, ENSG00000272145, ENSG00000272146, ENSG00000272162, ENSG00000272172, ENSG00000272192, ENSG00000272195, ENSG00000272205, ENSG00000272259, ENSG00000272269,
ENSG00000272273, ENSG00000272277, ENSG00000272282, ENSG00000272384, ENSG00000272407, ENSG00000272410, ENSG00000272438, ENSG00000272446, ENSG00000272459, ENSG00000272502, ENSG00000272523, ENSG00000272524, ENSG00000272525, ENSG00000272556, ENSG00000272562, ENSG00000272617, ENSG00000272645, ENSG00000272647, ENSG00000272657, ENSG00000272662, ENSG00000272663, ENSG00000272677, ENSG00000272692, ENSG00000272693, ENSG00000272694,
ENSG00000272721, ENSG00000272734, ENSG00000272741, ENSG00000272752, ENSG00000272762, ENSG00000272772, ENSG00000272800, ENSG00000272822, ENSG00000272853, ENSG00000272869, ENSG00000272884, ENSG00000272888, ENSG00000272894, ENSG00000272896, ENSG00000272911, ENSG00000272916, ENSG00000272917, ENSG00000272921, ENSG00000272931, ENSG00000272933, ENSG00000272967, ENSG00000272969, ENSG00000272980, ENSG00000272994, ENSG00000273004,
ENSG00000273015, ENSG00000273025, ENSG00000273047, ENSG00000273049, ENSG00000273062, ENSG00000273106, ENSG00000273129, ENSG00000273137, ENSG00000273154, ENSG00000273167, ENSG00000273179, ENSG00000273184, ENSG00000273189, ENSG00000273217, ENSG00000273249, ENSG00000273269, ENSG00000273270, ENSG00000273272, ENSG00000273297, ENSG00000273299, ENSG00000273340, ENSG00000273341, ENSG00000273345, ENSG00000273432, ENSG00000273537,
ENSG00000273571, ENSG00000273596, ENSG00000273623, ENSG00000273654, ENSG00000273674, ENSG00000273724, ENSG00000273734, ENSG00000273784, ENSG00000273904, ENSG00000274006, ENSG00000274075, ENSG00000274086, ENSG00000274114, ENSG00000274259, ENSG00000274269, ENSG00000274322, ENSG00000274347, ENSG00000274381, ENSG00000274430, ENSG00000274605, ENSG00000274760, ENSG00000274874, ENSG00000274915, ENSG00000274922, ENSG00000274934,
ENSG00000275001, ENSG00000275033, ENSG00000275069, ENSG00000275103, ENSG00000275163, ENSG00000275198, ENSG00000275254, ENSG00000275294, ENSG00000275372, ENSG00000275386, ENSG00000275406, ENSG00000275437, ENSG00000275559, ENSG00000275589, ENSG00000275613, ENSG00000275625, ENSG00000275630, ENSG00000275645, ENSG00000275646, ENSG00000275674, ENSG00000275942, ENSG00000275944, ENSG00000276087, ENSG00000276089, ENSG00000276100,
ENSG00000276116, ENSG00000276185, ENSG00000276208, ENSG00000276210, ENSG00000276302, ENSG00000276528, ENSG00000276538, ENSG00000276556, ENSG00000276718, ENSG00000276784, ENSG00000276805, ENSG00000276892, ENSG00000276991, ENSG00000277035, ENSG00000277072, ENSG00000277108, ENSG00000277142, ENSG00000277188, ENSG00000277192, ENSG00000277269, ENSG00000277324, ENSG00000277427, ENSG00000277444, ENSG00000277460, ENSG00000277465,
ENSG00000277469, ENSG00000277496, ENSG00000277502, ENSG00000277509, ENSG00000277511, ENSG00000277524, ENSG00000277542, ENSG00000277572, ENSG00000277583, ENSG00000277599, ENSG00000277602, ENSG00000277715, ENSG00000277718, ENSG00000277752, ENSG00000277782, ENSG00000277830, ENSG00000277922, ENSG00000278013, ENSG00000278026, ENSG00000278041, ENSG00000278050, ENSG00000278077, ENSG00000278144, ENSG00000278217, ENSG00000278324,
ENSG00000278400, ENSG00000278665, ENSG00000278708, ENSG00000278813, ENSG00000278863, ENSG00000278874, ENSG00000278896, ENSG00000278928, ENSG00000278941, ENSG00000278952, ENSG00000278963, ENSG00000278969, ENSG00000278982, ENSG00000278983, ENSG00000278986, ENSG00000279014, ENSG00000279022, ENSG00000279029, ENSG00000279048, ENSG00000279063, ENSG00000279065, ENSG00000279066, ENSG00000279069, ENSG00000279086, ENSG00000279114,
ENSG00000279119, ENSG00000279133, ENSG00000279140, ENSG00000279155, ENSG00000279164, ENSG00000279174, ENSG00000279176, ENSG00000279189, ENSG00000279198, ENSG00000279212, ENSG00000279227, ENSG00000279243, ENSG00000279250, ENSG00000279259, ENSG00000279276, ENSG00000279283, ENSG00000279306, ENSG00000279333, ENSG00000279344, ENSG00000279356, ENSG00000279366, ENSG00000279368, ENSG00000279369, ENSG00000279394, ENSG00000279396,
ENSG00000279401, ENSG00000279407, ENSG00000279410, ENSG00000279422, ENSG00000279430, ENSG00000279431, ENSG00000279446, ENSG00000279453, ENSG00000279473, ENSG00000279489, ENSG00000279491, ENSG00000279504, ENSG00000279539, ENSG00000279584, ENSG00000279587, ENSG00000279588, ENSG00000279591, ENSG00000279599, ENSG00000279601, ENSG00000279602, ENSG00000279605, ENSG00000279613, ENSG00000279620, ENSG00000279628, ENSG00000279631
